GO term: embryonic foregut morphogenesis
Species: Rattus norvegicus
Database: Gene Ontology annotations
Description: The process in which the anatomical structures of the foregut are generated and organized, during the embryonic phase.
Identifier: GO:0048617
Parent terms: is a embryonic morphogenesis; part of foregut morphogenesis
Aspect: biological process
Evidence codes: ISO sequence orthology

Genes annotated directly (1):
- Sox17 (SRY-box transcription factor 17): acts upstream of or within, ISO | involved in, ISO

Genes annotated directly: acts upstream of or within, ISO (10):
- Acvr2b (activin A receptor type 2B)
- Ctnnb1 (catenin beta 1)
- Epb41l5 (erythrocyte membrane protein band 4.1 like 5)
- Foxf1 (forkhead box F1)
- Foxp4 (forkhead box P4)
- Gata4 (GATA binding protein 4)
- Nckap1 (NCK-associated protein 1)
- Shh (sonic hedgehog signaling molecule)
- Smad2 (SMAD family member 2)
- Smad3 (SMAD family member 3)
